Relations of Homo sapiens RUNX3 in curated interaction databases, through Pathway Commons

RUNX3 interacts with BRD2 (IntAct) [PMID 24229708]; BRD4 (BioGRID) [PMID 32416067]; BTF3 (BioGRID) [PMID 33644029]; CBFB (BIND/IntAct/BioGRID/HPRD) [PMID 7622058, 9751710, 15138260, 23333304, 31253590, 32296183 and 1 more]; CCND1 (IntAct) [PMID 24229708]; CIC (BioGRID) [PMID 29844126]; CTNNB1 (IntAct) [PMID 18772112]; DLEU2 (BioGRID) [PMID 29417297]; DZIP3 (BioGRID) [PMID 29417297]; EGLN1 (BioGRID) [PMID 23542169]; EGLN2 (BioGRID) [PMID 23542169]; EP300 (IntAct/BioGRID/HPRD) [PMID 15138260, 24229708]; EZH2 (BioGRID) [PMID 20714105]; FANCD2 (BioGRID) [PMID 25066130]; FANCI (BioGRID) [PMID 25066130]; FBXW12 (BioGRID) [PMID 33961781]; GAS5 (BioGRID) [PMID 29417297]; GLI1 (BioGRID) [PMID 31278361]; GUCD1 (IntAct/BioGRID) [PMID 32296183]; HDAC1 (BioGRID/HPRD) [PMID 15138260]; HDAC2 (HPRD) [PMID 15138260]; HDAC4 (IntAct/HPRD) [PMID 15138260, 24229708]; HDAC5 (IntAct/BioGRID/HPRD) [PMID 15138260, 24229708]; HERPUD1 (BioGRID) [PMID 29417297]; HIF1A (BioGRID) [PMID 23542169].
RUNX3 interacts with HIF1A-AS2 (BioGRID) [PMID 29417297]; HOTAIR (BioGRID) [PMID 29417297]; HOXA-AS2 (BioGRID) [PMID 29417297]; IKZF1 (BioGRID) [PMID 30760870]; IKZF3 (BioGRID) [PMID 30760870]; IL17A (IntAct) [PMID 33179750]; LGALS3BP (BioGRID) [PMID 20236534]; MALAT1 (BioGRID) [PMID 29417297]; MDM2 (BioGRID) [PMID 19808967]; MEG8 (BioGRID) [PMID 29417297]; MEX3B (BioGRID) [PMID 29417297]; MYCN (BioGRID) [PMID 23851507]; NANOG (BioGRID) [PMID 26687479]; NHLRC2 (BioGRID) [PMID 30397336]; NOTCH1 (BioGRID) [PMID 19800882]; OXER1 (BioGRID) [PMID 29417297]; PHB2 (IntAct/BioGRID) [PMID 17353931]; PIN1 (BioGRID) [PMID 22580604]; PML (BioGRID) [PMID 15331439]; PVT1 (BioGRID) [PMID 29417297]; RBPJ (BioGRID) [PMID 19800882]; RCBTB2 (BioGRID) [PMID 33961781]; RIGI (BioGRID) [PMID 32513696]; RUNX2 (BioGRID) [PMID 33961781]; RYBP (IntAct) [PMID 34316702].
RUNX3 interacts with SIRT2 (BioGRID) [PMID 21511279]; SMAD1 (BioGRID) [PMID 10531362]; SMAD2 (BioGRID) [PMID 10531362]; SMAD3 (BioGRID/HPRD) [PMID 10531362, 15138260, 27497248]; SMAD5 (BioGRID) [PMID 10531362]; SMURF1 (BioGRID/HPRD) [PMID 15138260]; SMURF2 (BioGRID/HPRD) [PMID 15138260]; SP110 (IntAct/BioGRID) [PMID 20211142]; SUFU (BioGRID) [PMID 31278361]; SUV39H1 (BioGRID) [PMID 16652147]; TCF7 (IntAct) [PMID 18772112]; TCF7L2 (IntAct) [PMID 18772112]; TLE1 (BIND/IntAct/BioGRID/HPRD) [PMID 9751710]; TP53 (BioGRID) [PMID 20353948]; XCL1 (IntAct) [PMID 33179750]; YAP1 (BioGRID) [PMID 10228168].